Gene set: larynx squamous cell carcinoma cell line
Species: Homo sapiens
Database: Harmonizome dataset TISSUES Text-mining Tissue Protein Expression Evidence Scores
Set type: tissue
Association: protein-tissue associations from automated text-mining of biomedical literature
Measurement: association by text-mining

Genes (8):
- POT1 (protection of telomeres 1)
- DDIT3 (DNA damage inducible transcript 3)
- TIMP1 (TIMP metallopeptidase inhibitor 1)
- ABCB1 (ATP binding cassette subfamily B member 1)
- MMP2 (matrix metallopeptidase 2)
- MMP9 (matrix metallopeptidase 9)
- JUN (Jun proto-oncogene, AP-1 transcription factor subunit)
- AKT1 (AKT serine/threonine kinase 1)
